GO term: oligopeptide transmembrane transport
Species: Mus musculus
Database: Gene Ontology annotations
Description: The process in which an oligopeptide is transported across a membrane. Oligopeptides are molecules that contain a small number (2 to 20) of amino-acid residues connected by peptide linkages.
Identifier: GO:0035672
Synonyms: oligopeptide membrane transport
Parent terms: is a oligopeptide transport; is a transmembrane transport
Child terms with annotated genes: dipeptide transmembrane transport (6); tripeptide transmembrane transport (10); oligopeptide export from mitochondrion (1); oligopeptide import across plasma membrane (5)
Aspect: biological process
Evidence codes: IEA electronic annotation

Genes annotated directly (3):
- Abcb9 (ATP-binding cassette, sub-family B member 9): involved in, IEA
- Slco1b2 (solute carrier organic anion transporter family, member 1b2): involved in, IEA
- Slco3a1 (solute carrier organic anion transporter family, member 3a1): involved in, IEA

Further genes annotated to more specific terms (15):
Slc15a2, Slc13a3, Abcb10, Afg3l2, Slc25a40, Gja1, Slc15a3, Slc15a4, Slc15a1, Slc7a11, Abcc4, Slc25a39, Abcc1, Mfsd1, Abcc5
